# transient cerebral ischemia

Organism: Xenopus laevis
Source: Alliance of Genome Resources disease annotations
Evidence codes: IEA electronic annotation

A brain ischemia that is characterized by ischemia of brief duration and without resultant tissue death.

Associated genes (17):
- bcl2l2.L (BCL2-like 2 L homeolog): implicated via orthology, IEA based on BCL2L2 (Hsa)
- bcl2l2.S (BCL2-like 2 S homeolog): implicated via orthology, IEA based on BCL2L2 (Hsa)
- csf3.L (colony stimulating factor 3 L homeolog): implicated via orthology, IEA based on CSF3 (Hsa)
- csf3.S (colony stimulating factor 3 S homeolog): implicated via orthology, IEA based on CSF3 (Hsa)
- epo.L (erythropoietin L homeolog): implicated via orthology, IEA based on EPO (Hsa)
- epo.S (erythropoietin S homeolog): implicated via orthology, IEA based on EPO (Hsa)
- ercc1.L (excision repair cross-complementation group 1 L homeolog): marker via orthology, IEA based on ERCC1 (Hsa)
- f12.L (coagulation factor 12 (Hageman factor) L homeolog): implicated via orthology, IEA based on F12 (Hsa)
- got1.S (glutamic-oxaloacetic transaminase 1 homeolog): implicated via orthology, IEA based on GOT1 (Hsa)
- gpx3.L (glutathione peroxidase 3 L homeolog): marker via orthology, IEA based on GPX3 (Hsa)
- gpx3.S (glutathione peroxidase 3 S homeolog): marker via orthology, IEA based on GPX3 (Hsa)
- ltc4s.2.L (leukotriene C4 synthase, gene 2 L homeolog): implicated via orthology, IEA based on LTC4S (Hsa)
- nampt.L (nicotinamide phosphoribosyltransferase L homeolog): implicated via orthology, IEA based on NAMPT (Hsa)
- nampt.S (nicotinamide phosphoribosyltransferase S homeolog): implicated via orthology, IEA based on NAMPT (Hsa)
- serpinf1.L (serpin peptidase inhibitor, clade F (alpha-2 antiplasmin, pigment epithelium derived factor), member 1 L homeolog): implicated via orthology, IEA based on SERPINF1 (Hsa)
- sod1.L (superoxide dismutase 1 L homeolog): implicated via orthology, IEA based on SOD1 (Hsa)
- sod1.S (superoxide dismutase 1 S homeolog): implicated via orthology, IEA based on SOD1 (Hsa)

Identifier: DOID:224
Synonyms: anterior circulation transient ischemic attack; Brain Stem Ischemia, Transient; Brain Stem Transient Ischemic Attack; Brainstem Transient Ischemic Attack; Brain TIA; Carotid Circulation Transient Ischemic Attack
Parent terms: is a brain ischemia; is a Reperfusion Injury
